Phenotype: Akinesia
Organism: Homo sapiens
Source: Human Phenotype Ontology gene annotations
Inability to initiate changes in activity or movement and to perform ordinary volitional movements rapidly and easily.
Identifier: HP:0002304
Parent terms: is a Diminished movement

Genes with this phenotype in their diseases (43):
- ATP13A2 (ATPase cation transporting 13A2): Kufor-Rakeb syndrome (OMIM:606693)
- CHRNA1 (cholinergic receptor nicotinic alpha 1 subunit): lethal multiple pterygium syndrome (OMIM:253290)
- CHRND (cholinergic receptor nicotinic delta subunit): lethal multiple pterygium syndrome (OMIM:253290)
- CHRNG (cholinergic receptor nicotinic gamma subunit): lethal multiple pterygium syndrome (OMIM:253290)
- CNTN1 (contactin 1): Compton-North congenital myopathy (OMIM:612540)
- CP (ceruloplasmin): Aceruloplasminemia (ORPHA:48818, occasional)
- DCTN1 (dynactin subunit 1): Perry syndrome (OMIM:168605, 6/6)
- DNAJC13 (DnaJ heat shock protein family (Hsp40) member C13): Hereditary late-onset Parkinson disease (ORPHA:411602, frequent)
- DNAJC6 (DnaJ heat shock protein family (Hsp40) member C6): Atypical juvenile parkinsonism (ORPHA:391411, frequent)
- DOK7 (docking protein 7): Fetal akinesia deformation sequence (ORPHA:994, very frequent)
- DPAGT1 (dolichyl-phosphate N-acetylglucosaminephosphotransferase 1): DPAGT1-CDG (ORPHA:86309, very rare)
- EIF4G1 (eukaryotic translation initiation factor 4 gamma 1): Hereditary late-onset Parkinson disease (ORPHA:411602, frequent)
- ERBB3 (erb-b2 receptor tyrosine kinase 3): lethal congenital contracture syndrome 2 (OMIM:607598)
- FGF14 (fibroblast growth factor 14): Spinocerebellar ataxia type 27A (ORPHA:98764, very rare)
- FLVCR2 (FLVCR choline and putative heme transporter 2): proliferative vasculopathy and hydranencephaly-hydrocephaly syndrome (OMIM:225790)
- FXR1 (FMR1 autosomal homolog 1): myopathy, congenital, with respiratory insufficiency and bone fractures (OMIM:618822, 1/4)
- GBA1 (glucosylceramidase beta 1): Hereditary late-onset Parkinson disease (ORPHA:411602, frequent); Gaucher disease perinatal lethal (OMIM:608013)
- GIGYF2 (GRB10 interacting GYF protein 2): Hereditary late-onset Parkinson disease (ORPHA:411602, frequent)
- GLDN (gliomedin): Fetal akinesia deformation sequence (ORPHA:994, very frequent)
- KARS1 (lysyl-tRNA synthetase 1): leukoencephalopathy, progressive, infantile-onset, with or without deafness (OMIM:619147, 1/1)
- KIF21A (kinesin family member 21A): Fetal akinesia deformation sequence (ORPHA:994, very frequent)
- LRRK2 (leucine rich repeat kinase 2): Hereditary late-onset Parkinson disease (ORPHA:411602, frequent)
- MAGEL2 (MAGE family member L2): Fetal akinesia deformation sequence (ORPHA:994, very frequent)
- MAPT (microtubule associated protein tau): supranuclear palsy, progressive, 1 (OMIM:601104); Classic progressive supranuclear palsy syndrome (ORPHA:240071, occasional); Progressive supranuclear palsy-pure akinesia with gait freezing syndrome (ORPHA:240094, obligate)
- MUSK (muscle associated receptor tyrosine kinase): Fetal akinesia deformation sequence (ORPHA:994, very frequent)
- MYOD1 (myogenic differentiation 1): Fetal akinesia deformation sequence (ORPHA:994, very frequent)
- NDUFA13 (NADH:ubiquinone oxidoreductase subunit A13): mitochondrial complex I deficiency, nuclear type 28 (OMIM:618249, 1/2)
- NEB (nebulin): arthrogryposis multiplex congenita-6 (OMIM:619334, 5/5)
- NR4A2 (nuclear receptor subfamily 4 group A member 2): intellectual developmental disorder with language impairment and early-onset DOPA-responsive dystonia-parkinsonism (OMIM:619911, 1/2)
- NUP88 (nucleoporin 88): Fetal akinesia deformation sequence (ORPHA:994, very frequent)
- PANK2 (pantothenate kinase 2): pantothenate kinase-associated neurodegeneration (OMIM:234200, 2/16)
- PODXL (podocalyxin like): Atypical juvenile parkinsonism (ORPHA:391411, frequent)
- RAB32 (RAB32, member RAS oncogene family): Parkinson disease 26, autosomal dominant, susceptibility to (OMIM:620923, 2/2)
- RAPSN (receptor associated protein of the synapse): Fetal akinesia deformation sequence (ORPHA:994, very frequent)
- SLC18A3 (solute carrier family 18 member A3): Fetal akinesia deformation sequence (ORPHA:994, very frequent)
- SNCA (synuclein alpha): Hereditary late-onset Parkinson disease (ORPHA:411602, frequent)
- SYNJ1 (synaptojanin 1): Atypical juvenile parkinsonism (ORPHA:391411, frequent)
- TMEM240 (transmembrane protein 240): Spinocerebellar ataxia type 21 (ORPHA:98773, frequent); spinocerebellar ataxia type 21 (OMIM:607454)
- TOR1A (torsin family 1 member A): arthrogryposis multiplex congenita 5 (OMIM:618947, 1/1)
- TUBA1A (tubulin alpha 1a): Fetal akinesia deformation sequence (ORPHA:994, very frequent)
- VPS13C (vacuolar protein sorting 13 homolog C): autosomal recessive early-onset Parkinson disease 23 (OMIM:616840, 3/3)
- VPS35 (VPS35 retromer complex component): Parkinson disease 17 (OMIM:614203); Hereditary late-onset Parkinson disease (ORPHA:411602, frequent)
- WDR45 (WD repeat domain 45): neurodegeneration with brain iron accumulation 5 (OMIM:300894, 2/5)
